Organism: Homo sapiens
Source: MSigDB 2026.2.Hs, GO biological process

Members (10):
CCL19 PRF1 MSN LGALS3 CCR7 CD6 NEDD9 CD81 HAVCR2 CCL21

Gene list: GOBP_IMMUNOLOGICAL_SYNAPSE_FORMATION
immunological synapse formation
Exact source: GO:0001771
